Senp1
Mus musculus, miEAA, miRTarBase mature

microRNAs (3):
- mmu-miR-339-5p
- mmu-miR-188-5p
- mmu-miR-452-3p
